optic sulcus neural ectoderm
Mus musculus, Alliance of Genome Resources curated wild-type expression

Identifier: EMAPA:16200
Parent terms: is a eye neural ectoderm; part of optic sulcus
Aspect: anatomical structure

Genes expressed here (5):
- Gpc1 (glypican 1): (TS12, RNA in situ) PMID:17107664
- Bmp7 (bone morphogenetic protein 7): (TS12, RNA in situ) PMID:9006062
- Pax6 (paired box 6): (TS12, RNA in situ) PMID:7789273
- Adgrv1 (adhesion G protein-coupled receptor V1): (TS12, RNA in situ) PMID:11606593
- Fgf8 (fibroblast growth factor 8): (TS12, RNA in situ) PMID:9895322
